Organism: Macaca mulatta
Source: Gene Ontology annotations
Aspect: molecular function
Evidence codes: IBA biological aspect of ancestor; IEA electronic annotation

Genes annotated directly (1):
- COX15 (cytochrome c oxidase assembly homolog COX15): enables, IBA; IEA

GO term: heme A synthase activity
Catalysis of the reaction: Fe(II)-heme o + 2 acceptor + H2O = Fe(II)-heme a + 2 acceptor-H2. The conversion of heme o to heme a occcurs by two successive hydroxylations of the methyl group at C8 using water as the oxygen source. The first hydroxylation forms heme i, the second hydroxylation results in an unstable dihydroxymethyl group, which spontaneously dehydrates, resulting in the formyl group of heme A.
Identifier: GO:0120547
Parent terms: is a oxidoreductase activity, acting on CH or CH2 groups
